Organism: Danio rerio
Source: Gene Ontology annotations
Aspect: biological process
Evidence codes: IBA biological aspect of ancestor; IEA electronic annotation; IGI genetic interaction; IMP mutant phenotype; ISS sequence or structural similarity

Genes annotated directly (25):
- anos1a (anosmin 1a): acts upstream of or within, IMP PMID:19464344
- arnt2 (aryl hydrocarbon receptor nuclear translocator 2): acts upstream of or within, IGI with ZFIN:ZDB-MRPHLNO-100423-10, ZFIN:ZDB-MRPHLNO-100423-8 PMID:23222439; IMP PMID:23222439
- atl1 (atlastin GTPase 1): acts upstream of or within, IGI with spast PMID:30082270; IMP PMID:30082270
- ccdc80l1 (coiled-coil domain containing 80 like 1): acts upstream of or within, IMP PMID:22384085
- cdh2 (cadherin 2, type 1, N-cadherin (neuronal)): acts upstream of or within, IMP PMID:12091300
- dcc (DCC netrin 1 receptor): acts upstream of or within, IMP PMID:25355219
- dpysl3 (dihydropyrimidinase like 3): acts upstream of or within, IGI with ZFIN:ZDB-MRPHLNO-050906-3, ZFIN:ZDB-MRPHLNO-110107-1 PMID:30034463; IMP PMID:30034463
- draxina: involved in, IEA; ISS; IBA
- draxinb: involved in, IEA; IBA
- ephb3a (eph receptor B3a): involved in, ISS
- hdc (histidine decarboxylase): acts upstream of or within, IMP PMID:21885652
- isl2a (ISL LIM homeobox 2a): acts upstream of or within, IMP PMID:16672347
- lamc1 (laminin subunit gamma 1): acts upstream of or within, IMP PMID:9007241 | involved in, IBA
- lhx2b (LIM homeobox 2b): acts upstream of or within, IMP PMID:16436624
- npr1a (natriuretic peptide receptor 1a): acts upstream of or within, IMP PMID:29385124
- nrp1a (neuropilin 1a): involved in, IEA; IBA
- plxna4 (plexin A4): acts upstream of or within, IGI with ZFIN:ZDB-GENO-060825-3 PMID:15229183 | involved in, IBA; IEA
- robo3: acts upstream of or within, IGI with ZFIN:ZDB-MRPHLNO-080708-11, ZFIN:ZDB-MRPHLNO-080708-13, ZFIN:ZDB-MRPHLNO-080708-7 PMID:18061159; IMP PMID:18061159; IMP PMID:23222439 | involved in, IEA; IBA
- sema3d (sema domain, immunoglobulin domain (Ig), short basic domain, secreted, (semaphorin) 3D): acts upstream of or within, IMP PMID:15456815; IMP PMID:17251263 | involved in, IBA; IEA
- shha (sonic hedgehog signaling molecule a): acts upstream of or within, IMP PMID:19846707
- sim1a (SIM bHLH transcription factor 1a): acts upstream of or within, IGI with ZFIN:ZDB-MRPHLNO-100423-10, ZFIN:ZDB-MRPHLNO-100423-8 PMID:23222439; IMP PMID:23222439
- smo (smoothened, frizzled class receptor): acts upstream of or within, IMP PMID:19846707
- spast (spastin): acts upstream of or within, IGI with atl1 PMID:30082270; IGI with nipa1 PMID:30082270; IMP PMID:30082270
- tncb (tenascin Cb): acts upstream of or within, IMP PMID:12867507
- usp33 (ubiquitin specific peptidase 33): involved in, ISS

Genes annotated directly: involved in, IEA (19):
- mst1ra (macrophage stimulating 1 receptor a)
- mst1rb (macrophage stimulating 1 receptor b)
- plxna1a (plexin A1a)
- plxna2 (plexin A2)
- plxnb1a (plexin b1a)
- plxnb1b (plexin b1b)
- plxnb2a.3 (plexin b2a, tandem duplicate 3)
- plxnb2b (plexin b2b)
- plxnb3 (plexin B3)
- plxnc1 (plexin C1)
- robo1
- sema3aa (sema domain, immunoglobulin domain (Ig), short basic domain, secreted, (semaphorin) 3Aa)
- sema3ab (sema domain, immunoglobulin domain (Ig), short basic domain, secreted, (semaphorin) 3Ab)
- sema3fb (sema domain, immunoglobulin domain (Ig), short basic domain, secreted, (semaphorin) 3Fb)
- sema4bb (sema domain, immunoglobulin domain (Ig), transmembrane domain (TM) and short cytoplasmic domain, (semaphorin) 4Bb)
- sema4ga (sema domain, immunoglobulin domain (Ig), transmembrane domain (TM) and short cytoplasmic domain, (semaphorin) 4Ga)
- sema5bb (sema domain, seven thrombospondin repeats (type 1 and type 1-like), transmembrane domain (TM) and short cytoplasmic domain, (semaphorin) 5Bb)
- si:ch211-129c21.1 (si:ch211-129c21.1)
- slit3 (slit homolog 3 (Drosophila))

Genes annotated directly: involved in, IBA (53):
arhgef25a arhgef25b bsg ccl33.3 ccl39.2 cdk5r1b cntn1a cntn3a.1 cntn3a.2 cntn3b cyfip1 dscamb dscaml1 efna2a efna3a efna4 efna5a efna5b efnb2a efnb3a enah epha4l ephb1 ephb2b evla
kalrna kalrnb l1camb lama3 lamb1b lamb2 lamb2l lamb4 lamc2 lamc3 mycbp2 neo1a neo1b ppp1r8a robo4 sdk1b sema4f sema6d si:ch211-158d24.2 si:ch211-241e1.3 si:dkeyp-92c9.2 tenm1 tenm3 tenm4 trioa
unc5da vasna vaspb

Genes annotated directly: involved in, IBA; IEA (13):
- sema4gb (sema domain, immunoglobulin domain (Ig), transmembrane domain (TM) and short cytoplasmic domain, (semaphorin) 4Gb)
- sema5ba (sema domain, seven thrombospondin repeats (type 1 and type 1-like), transmembrane domain (TM) and short cytoplasmic domain, (semaphorin) 5Ba)
- si:dkey-49n23.1 (si:dkey-49n23.1)
- sema4aa (sema domain, immunoglobulin domain (Ig), transmembrane domain (TM) and short cytoplasmic domain, (semaphorin) 4Aa)
- si:ch211-113g11.6 (si:ch211-113g11.6)
- sema4ab (sema domain, immunoglobulin domain (Ig), transmembrane domain (TM) and short cytoplasmic domain, (semaphorin) 4Ab)
- sema4e (semaphorin 4e)
- sema3c (sema domain, immunoglobulin domain (Ig), short basic domain, secreted, (semaphorin) 3C)
- sema4d (sema domain, immunoglobulin domain (Ig), transmembrane domain (TM) and short cytoplasmic domain, (semaphorin) 4D)
- sema3e (sema domain, immunoglobulin domain (Ig), short basic domain, secreted, (semaphorin) 3E)
- sema7a (semaphorin 7A (JohnMiltonHagen blood group))
- sema5a (sema domain, seven thrombospondin repeats (type 1 and type 1-like), transmembrane domain (TM) and short cytoplasmic domain, (semaphorin) 5A)
- sema3b (sema domain, immunoglobulin domain (Ig), short basic domain, secreted, (semaphorin) 3B)

Shown not to apply (1):
- plekhh1 (pleckstrin homology, MyTH4 and FERM domain containing H1): acts upstream of or within, IMP PMID:17065323

Further genes annotated to more specific terms (56):
adcy1b, ahi1, alcamb, apc, bicd1a, capn1a, cdh11, chodl, chrna1, chst11, col15a1b, col19a1, col4a5, col4a6, col6a3, cpsf1, disp1, dzip1, e2f7, e2f8, etv5b, ext2, extl3, fezf2, fgf19,
foxc1a, fzd3a, gdf6a, gli1, htr2ab, kif5c, lhx1a, lhx9, mmp25b, nkx2.2a, notum2, npr1b, ntn5, pls3, plxna3, ptch2, ptprfa, ptprfb, rbpms2a, rest, scn8aa, scrib, slbp, smn1, stat3,
tmem184ba, tmem41b, top2b, unc5a, vangl2, vegfaa

GO term: axon guidance
The chemotaxis process that directs the migration of an axon growth cone to a specific target site in response to a combination of attractive and repulsive cues.
Identifier: GO:0007411
Synonyms: axon pathfinding
Parent terms: is a neuron projection guidance; part of axonogenesis
Child terms with annotated genes: motor neuron axon guidance (29); axon choice point recognition (3); retinal ganglion cell axon guidance (22); anterior/posterior axon guidance (8); axon extension involved in axon guidance (4); olfactory bulb axon guidance (3); commissural neuron axon guidance (10); sensory neuron axon guidance (4); interneuron axon guidance (2)
